GDP-mannose transmembrane transporter activity
Macaca mulatta, Gene Ontology annotations

Enables the transfer of a GDP-mannose from one side of a membrane to the other. GDP-mannose is a substance composed of mannose in glycosidic linkage with guanosine diphosphate.

Identifier: GO:0005458
Parent terms: is a purine nucleotide-sugar transmembrane transporter activity
Aspect: molecular function
Evidence codes: IBA biological aspect of ancestor

Genes annotated directly (1):
- SLC35D4 (solute carrier family 35 member D4): enables, IBA
